# GOBP_CELLULAR_RESPONSE_TO_IRON_ION

Organism: Mus musculus
Source: MSigDB 2026.2.Mm, GO biological process

cellular response to iron ion

Members (10):
B2m, Bmp6, Ccnb1, Hfe, Ireb2, Slc25a39, Tfap2a, Tfr2, Tfrc, Trf

Exact source: GO:0071281
